GO term: cellular respiration
Species: Drosophila melanogaster
Database: Gene Ontology annotations
Description: The enzymatic release of energy from inorganic and organic compounds (especially carbohydrates and fats) which either requires oxygen (aerobic respiration) or does not (anaerobic respiration).
Identifier: GO:0045333
Synonyms: oxidative metabolic process; oxidative metabolism
Parent terms: is a energy derivation by oxidation of organic compounds
Child terms with annotated genes: aerobic respiration (171); respiratory electron transport chain (99)
Aspect: biological process
Evidence codes: IEA electronic annotation; IGI genetic interaction; IMP mutant phenotype; ISS sequence or structural similarity

Genes annotated directly (4):
- Sirup (Starvation-upregulated protein): involved in, IGI with UniProtKB:P38345 PMID:24954416; IMP PMID:24954416
- UQCR-14 (Ubiquinol-cytochrome c reductase 14 kDa subunit): involved in, IMP PMID:25126791
- CG9410 (uncharacterized protein): involved in, IEA
- ND-75 (NADH dehydrogenase (ubiquinone) 75 kDa subunit): involved in, ISS

Further genes annotated to more specific terms (170):
Pglym78 CG7024 SdhC ND-MLRQ ND-24L Fum3 Mdh1 CG12229 CG33791 CG7362 UQCR-11 UQCR-C2 ND-51 RFeSP UQCR-C1 PyK ND-B12 SdhBL Gpdh1 COX6AL COX7AL ND-B17 Eno Scsalpha1 Scsalpha2
Ald2 Hex-A DJ-1alpha CG5214 mAcon1 CG7755 mt:ND4 Fum1 mt:ATPase8 ND-13B CG13334 CG7059 Pdha mAcon2 CG7069 kdn NdufA3 mt:ND1 ND-23 UQCR-Q Pdk ND-ACP Dld Idh3g CG3626
mt:CoII mt:ND2 SdhAL CG32026 COX7A COX7AL2 Fum4 ND-15 Gapdh2 ND-51L1 CG10748 mt:ND4L CG12895 COX6CL COX5BL Tpi ND-PDSW cype ND-B8 ScsbetaG Ogdh ND-B14 CG9010 ND-MWFE CG10749
CG3483 mt:CoIII CG1544 ND-B14.5AL mt:Cyt-b ND-ASHI Pgi mt:ND6 ND-AGGG Hex-C COX7CL SdhCL ND-49L ATPsynG Pdhb ND-20L COX5A UQCR-11L UQCR-6.4L ND-B18 Idh3b CG40472 levy ScsbetaA ND-42
COX4 ND-51L2 COX8 ND-B16.6 ND-B17.2 Pgk COX4L ND-SGDH CG11249 ND-18 Idh UQCR-14L SdhB Hex-t2 COX5B NP15.6 Pfk Mdh2 ND-B22 CG14740 CG2964 UQCR-6.4 sun mt:ND5 ND-13A
ATPsynbeta ox ATPsynbetaL COX6AL2 ND-MNLL Cyt-c-p Cyt-c1 ND-30 ND-B15 COX7B Idh3a Pgm1 mt:ND3 Cyt-c1L CG14757 ND-24 Ldh ATPsynE ND-B14.5B SdhA SdhD ND-49 NdufV3 ND-20 CG6650
Fum2 Pdp muc mt:CoI Etf-QO ATPsynepsilonL CG9961 ND-39 Cyt-c-d COX6B COX7C ND-19 ATPsynGL Ald1 Pglym87 ATPsynO ND-B14.5A ATPsynF Gapdh1 ND-B14.7
